Set: Neuroferritinopathy
Species: Homo sapiens
Database: Enrichr library Rare Diseases AutoRIF ARCHS4 Predictions
Set type: genes associated with a disease
Resource: https://amp.pharm.mssm.edu/geneshot/

Genes (200):
CADM3, SCAF1, IDS, CEP170B, CIC, DNM1, PLEKHM2, FBXL16, FAM168A, CAMKK2, HECTD4, LMTK1, PRKACA, PLEKHB1, MCF2L, SEPTIN4, PKD1, SIN3B, SEPTIN5, MAPRE3, MGRN1, KCTD2, AGAP3, IQSEC2, PKD1P1,
MTURN, KCNJ9, GAK, ARHGEF25, PRKAR1B, GDI1, FAIM2, BCL2L2, DGKZ, SIRPA, KLC2, SLC12A5, GNAO1, RP5-1187M17.10, LYNX1, MAP1A, SKI, MAP3K10, TECPR2, KIF1A, WNK1, ABCA2, MADD, KIAA0513, PIP5K1C,
RALGDS, PI4KA, SPTBN4, DNAJC5, CTIF, GAS7, TOM1L2, MEGF8, SREBF2, CALM3, ZC3H7B, ADD1, SLC17A7, CBX7, PACS2, HCN2, NACC2, NRGN, SLC22A17, PPP2R5B, SPTAN1, RAP1GAP, CPLX1, DMTN, LENG8,
ZSWIM8, ATP1A3, TNK2, GPRC5B, PAQR6, FOXO4, ITPK1, MTSS2, SRCAP, CDK18, DNAJC6, TAOK2, ATP2B2, ADGRB2, MAPK8IP3, ATXN7L3, LGI3, GABBR1, NCDN, GRIN1, HPCAL4, GRINA, PRR12, MBP, SLC25A23,
SYN2, ZNF865, ZER1, SPRYD3, ANAPC2, TPPP, WDTC1, NDRG4, THRA, INTS1, NGEF, MAPK8IP2, GABRD, CEND1, SCN1B, CDC42BPB, ARHGAP35, VAMP2, SH3GLB2, DLG4, MAPK8IP1, RAB5B, PPP1R9B, NEURL4, NCOR2,
ATG9A, DAB2IP, BRSK1, PPP2R2C, STX1B, NCS1, MINK1, PLXNB3, KCNH3, TRAPPC9, DDN, SRRM2, CAMTA2, PHYHIP, ACAP3, FAM163B, NPIPA1, ABR, INF2, SNAP25, PPP6R2, PPP3R1, KCNT1, SGSM2, PNMA8B,
RUNDC3A, AC255361.1, CAMK2A, ATP6V0A1, CRTC1, PSD, RP11-958N24.1, PPP1R12C, BSN, DNAJB2, ADGRL1, SORT1, GABARAPL1, NFE2L1, IQSEC1, SNCB, SNPH, NUMA1, WBP2, BTBD2, EPB41L1, TMEM63B, KCNC3, PDZD4, TLE5,
TPCN1, ASPNAT, MYO18A, CARNS1, KIF5A, CLSTN3, TUBB4A, SYNGAP1, IGSF8, TEF, ADAM11, LMTK3, PACSIN1, TOLLIP, ARHGEF11, PNPLA6, STXBP1, NDRG2, CPLX2, GIT1, PTPN23, PRRC2B, ZMIZ2, SBF1, SYN1
